IGBP1-AS1
Homo sapiens, Enrichr library lncHUB lncRNA Co-Expression

Set type: genes whose expression correlates most with the named gene across public RNA-seq samples
Resource: https://amp.pharm.mssm.edu/lnchub/

Genes (100):
PNN, NPIPB3, RBM6, CCNT2, PRPF38B, NKTR, ARGLU1, ZNF276, NPIPB2, NPIPB5, ZNF26, NR2C1, PAXBP1, TRIM52, FAM156B, CLK1, UVSSA, CCDC14, TCERG1, ZFC3H1, TAS2R5, MSH5, HNRNPH1, GOLGA6L10, NPIPB7,
RGL4, LRRC37A, NPIPB8, AKAP17A, RSRP1, LUC7L3, PAN3, GOLGA6L4, RNPC3, POLG2, OGT, CENATAC, ENGASE, AGAP5, TRIM66, RBM5, MZF1, SREK1, DDX17, FNBP4, C2orf92, NPIPB12, TEX52, ACIN1, FAM156A,
ZNF182, OFD1, TTLL3, AGAP4, NFATC2IP, MSH5-SAPCD1, PNISR, CCNL1, ZNF514, AGAP6, ADAT2, KHDC4, TEPSIN, NPIPB13, CATSPER2, NPIPB6, SRSF11, STX16, ZNF700, NPIPB4, SRSF6, LY6G5B, NPIPB11, ZNF224, RBM39,
SNRNP70, ZNF337, GNRH1, DMTF1, PCGF3, WDR27, FAM229A, RBM33, PILRB, RSKR, SRRM2, NPIPB9, TUBGCP6, LUC7L, CCNL2, MSANTD2, LRRC37A2, ZNF789, L3MBTL1, RBM25, LENG8, ZNF169, DDX39B, CEP95, TSSK3
